Organism: Rattus norvegicus
Source: Gene Ontology annotations
Aspect: biological process
Evidence codes: IDA direct assay; IEA electronic annotation; ISO sequence orthology; ISS sequence or structural similarity

Genes annotated directly (6):
- Birc2 (baculoviral IAP repeat-containing 2): involved in, IEA; ISO
- Tsg101 (tumor susceptibility 101): involved in, IDA PMID:14761944
- Fancm (FA complementation group M): involved in, IEA; ISO
- Pdcd6 (programmed cell death 6): involved in, ISS; IEA; ISO
- Pef1 (penta-EF hand domain containing 1): involved in, ISS; ISO
- Ubb (ubiquitin B): involved in, IEA; ISO

GO term: positive regulation of protein monoubiquitination
Any process that activates or increases the frequency, rate or extent of protein monoubiquitination.
Identifier: GO:1902527
Synonyms: positive regulation of protein monoubiquitinylation; positive regulation of protein monoubiquitylation; up regulation of protein monoubiquitination; up regulation of protein monoubiquitinylation; up regulation of protein monoubiquitylation; up-regulation of protein monoubiquitination
Parent terms: is a positive regulation of protein ubiquitination; is a regulation of protein monoubiquitination
Regulates: positively regulates protein monoubiquitination
